Transcription factor: Ube2k (ubiquitin-conjugating enzyme E2K)
Species: Mus musculus
Database: TFLink, small- and large-scale evidence

Targets (1):
- Nfe2l2 (nuclear factor, erythroid derived 2, like 2)
